# CNST

Organism: Homo sapiens
Source: miEAA, miRTarBase mature

microRNAs (2):
- hsa-miR-10a-5p
- hsa-miR-150-5p
